# phagophore assembly site

Organism: Saccharomyces cerevisiae S288C
Source: Gene Ontology annotations
Aspect: cellular component
Evidence codes: EXP inferred from experiment; IBA biological aspect of ancestor; IDA direct assay; IEA electronic annotation; IGI genetic interaction; IMP mutant phenotype; NAS non-traceable author statement

Punctate structures proximal to the endoplasmic reticulum which are the sites where the Atg machinery assembles upon autophagy induction.

Genes annotated directly (41):
- ARL1 (Arf family GTPase ARL1): is active in, IMP PMID:27462928
- ATG1 (serine/threonine protein kinase ATG1): is active in, IBA | located in, IDA PMID:11689437; IDA PMID:15659643; IDA PMID:18497569
- ATG11 (autophagy protein ATG11): located in, IDA PMID:15659643
- ATG13 (serine/threonine protein kinase regulatory subunit ATG13): is active in, IBA | located in, EXP PMID:17295840; EXP PMID:21468027; IDA PMID:29540529; IEA
- ATG14 (Atg14p): located in, IDA PMID:16421251; IDA PMID:23129774
- ATG16 (Atg16p): located in, IDA PMID:11689437
- ATG17 (protein kinase regulatory subunit ATG17): is active in, IBA | located in, IDA PMID:15901835
- ATG18 (phosphoinositide binding protein ATG18): located in, IDA PMID:18497569
- ATG19 (Atg19p): located in, IDA PMID:12479808; IDA PMID:18497569
- ATG2 (Atg2p): is active in, IBA | located in, IDA PMID:11689437; IDA PMID:18497569
- ATG20 (Atg20p): is active in, IBA | located in, IDA PMID:12048214; IDA PMID:15659643; IDA PMID:18497569
- ATG21 (Atg21p): located in, IDA PMID:25691244; IMP PMID:25691244
- ATG23 (Atg23p): located in, IDA PMID:14504273; IDA PMID:18497569
- ATG27 (Atg27p): located in, IDA PMID:17135291
- ATG29 (Atg29p): is active in, IBA | located in, IDA PMID:16289106; IEA
- ATG3 (Atg3p): is active in, IBA | located in, IDA PMID:25645919; IDA PMID:25680528
- ATG31 (Atg31p): located in, IDA PMID:17362880; IDA PMID:18497569; IEA
- ATG38 (Atg38p): located in, IDA PMID:24165940
- ATG4 (cysteine protease ATG4): located in, EXP PMID:25483965; EXP PMID:28330855; EXP PMID:28821724; IEA
- ATG5 (Atg5p): located in, IDA PMID:11689437; IDA PMID:18497569
- ATG7 (Atg7p): is active in, IBA | located in, IDA PMID:18497569; IEA
- ATG8 (ubiquitin-like protein ATG8): located in, IDA PMID:11689437; IDA PMID:15659643; IDA PMID:16680092; IDA PMID:19398890; 1 more
- ATG9 (autophagy protein ATG9): is active in, IDA PMID:24440502; IBA | located in, IDA PMID:16874040; IDA PMID:18497569; IDA PMID:23129774
- BET3 (TRAPP complex core subunit BET3): located in, NAS PMID:20375281; IEA
- BET5 (TRAPP subunit BET5): located in, NAS PMID:20375281; IEA
- HSV2 (phosphatidylinositol-3,5-bisphosphate binding protein HSV2): is active in, IDA PMID:42135946
- IRS4 (Irs4p): located in, IDA PMID:18298591; IEA
- SNX4 (Snx4p): is active in, IBA | located in, IDA PMID:12048214; IDA PMID:18497569
- TAX4 (Tax4p): located in, IDA PMID:18298591; IEA
- TRS20 (TRAPP subunit TRS20): located in, NAS PMID:20375281; IEA
- TRS23 (TRAPP subunit TRS23): located in, NAS PMID:20375281; IEA
- TRS31 (TRAPP subunit TRS31): located in, NAS PMID:20375281; IEA
- TRS33 (Trs33p): is active in, IGI with TRS85 PMID:27672095 | located in, NAS PMID:20375281; IDA PMID:27672095; IEA
- TRS85 (Trs85p): located in, IDA PMID:20375281; NAS PMID:20375281; IDA PMID:27672095; IEA
- VAC8 (protein anchor VAC8): located in, IMP PMID:31649143
- VAM7 (Vam7p): located in, IDA PMID:26774783
- VPS1 (dynamin-like GTPase VPS1): is active in, IMP PMID:37060997
- VPS30 (beclin 1): colocalizes with, IDA PMID:23878393
- VPS34 (phosphatidylinositol 3-kinase VPS34): is active in, IBA | located in, IDA PMID:16421251
- YPT1 (Rab family GTPase YPT1): located in, IDA PMID:20375281
- YPT6 (Rab family GTPase YPT6): is active in, IMP PMID:27462928

Complexes and other annotated entities (2):
- TRAPPIII protein complex: located in, NAS PMID:20375281
- ATG1/ULK1 protein kinase complex: located in, IDA PMID:26753620

Further genes annotated to more specific terms (8):
- ATG10 (E2-like conjugating enzyme)
- ATG12 (Atg12p)
- ATG32 (mitophagy protein ATG32)
- ATG34 (Atg34p)
- ATG39 (Atg39p)
- ATG40 (Atg40p)
- ATG41 (Atg41p)
- VPS15 (ubiquitin-binding serine/threonine protein kinase VPS15)

Identifier: GO:0000407
Synonyms: PAS
Parent terms: is a cellular anatomical structure; part of cytoplasm
Child terms with annotated genes: phagophore assembly site membrane (29)
